Organism: Danio rerio
Source: Gene Ontology annotations
Aspect: biological process
Evidence codes: IBA biological aspect of ancestor

Genes annotated directly (2):
- lrrc4.1 (leucine rich repeat containing 4.1): involved in, IBA
- lrrc4.2 (leucine rich repeat containing 4.2): involved in, IBA

GO term: postsynaptic density protein 95 clustering
The clustering process in which postsynaptic density protein 95 (PSD-95) molecules are localized to distinct domains in the cell membrane. PSD-95 is mostly located in the post synaptic density of neurons, and is involved in anchoring synaptic proteins.
Identifier: GO:0097119
Synonyms: Dlg4 clustering; post-synaptic density protein 95 clustering; PSD-95 clustering
Parent terms: is a protein localization to membrane; part of postsynaptic membrane organization; part of postsynaptic density organization
